Pathway: Opioid proenkephalin pathway
Species: Rattus norvegicus
Database: PANTHER Pathway, Enrichment Map gene sets
Identifier: P05915
Note: members projected from human orthologs

Genes (20):
Adcy2, Pdyn, Oprd1, Gng3, Gnb3, Gnb4, Gng7, Gngt2, Gng8, Gnai1, Gnb2, Gnai2, Penk, Gnai3, Adcy7, Gnb5, Gng5, Gnb1, Gng10, Gng12
